ARID4B (AT-rich interaction domain 4B)
Homo sapiens, RegNetwork

Targets (2):
- SAP130 (Sin3A associated protein 130)
- SIN3A (SIN3 transcription regulator family member A)
